Organism: Rattus norvegicus
Source: Rat Genome Database disease ontology annotations
Evidence codes: ISO sequence orthology

Genes annotated directly (1):
- Lgi3 (leucine-rich repeat LGI family, member 3): ISO from OMIM; ISO from ClinVar PMID:25741868

Disease: INTELLECTUAL DEVELOPMENTAL DISORDER WITH MUSCLE TONE ABNORMALITIES AND DISTAL SKELETAL DEFECTS
This disease is an autosomal recessive disorder characterized by global developmental delay apparent in infancy manifest as speech delay and late walking by a few years. Affected individuals have hypertonia or, more rarely, hypotonia; a notable common feature is facial myokymia with corresponding EMG findings.
Identifier: DOID:9008164
Synonyms: IDDMDS; LGI3-RELATED CONDITION; PERIPHERAL NERVE HYPEREXCITABILITY SYNDROME; PNHS
Parent terms: is a intellectual disability; is a musculoskeletal system disease
